Bernard-Soulier syndrome type A2
Homo sapiens, Rat Genome Database disease ontology annotations

A Bernard-Soulier syndrome characterized by autosomal dominant inheritance of mild to moderate bleeding tendency, thrombocytopenia, and an increased mean platelet size that has material basis in heterozygous mutations in the GP1BA gene on chromosome 17p.

Identifier: DOID:0111059
Synonyms: Bernard-Soulier syndrome, type A2, autosomal dominant; BSSA2
Parent terms: is a Bernard-Soulier syndrome
Evidence codes: IAGP association of genotype and phenotype

Genes annotated directly (1):
- GP1BA (glycoprotein Ib platelet subunit alpha): IAGP from ClinVar; IAGP from OMIM; IAGP from ClinVar PMID:10089893; 5 more
